Organism: Homo sapiens
Source: Harmonizome dataset GO Biological Process Annotations 2023
Set type: biological process
Association: gene-biological process associations from curated gene annotations
Measurement: association by literature curation

Genes (289):
ACD, ACTL6A, ACTR5, ACTR8, ADPRS, ALKBH1, ALKBH3, APEX1, APLF, ASF1A, ATM, ATR, ATRIP, ATRX, AXIN2, BACH1, BARD1, BLM, BRCA1, BTG2, CBS, CDC34, CDC45, CDK1, CDK2,
CENPS, CHD1L, CHEK1, CHRNA4, CNBP, CSNK1E, CTC1, DCLRE1B, DCLRE1C, DCTPP1, DDB1, DDB2, DFFB, DMC1, DNA2, DNASE1, DNASE1L1, DNASE1L2, DNASE1L3, DNASE2, DNTT, DONSON, DOT1L, DUT, EID3,
ENDOG, ENDOV, EP400, ERCC1, ERCC3, ERCC4, ERCC5, EXD2, EXO1, FAM111A, FAM111B, FANCA, FANCC, FANCG, FANCL, FBH1, FBXO6, FEN1, FMR1, FOXE1, FSCN1, FYRD1, GADD45A, GEN1, GLRX2,
GRWD1, GTF2H1, GTF2H3, GTF2H4, HELB, HINFP, HLTF, HMGB1, HMGB2, HMGB3, HPF1, HUS1, HUS1B, INIP, INO80, INO80B, INO80C, INO80D, INO80E, INSL6, INTS3, ISG20, KIN, KMT5B, KMT5C,
KPNA2, LIG1, LIG3, LIG4, LONP1, LRWD1, LTO1, MACROH2A1, MBD4, MCM10, MCM2, MCM3, MCM4, MCM5, MCM6, MCM7, MCM8, MCM9, MCRS1, MEN1, MGMT, MMS19, MNAT1, MRE11, MRPL36,
MSH2, MSH3, MSH6, MUS81, MUTYH, NABP1, NABP2, NAP1L1, NBN, NEIL1, NEIL3, NFRKB, NOC3L, NOP53, NPM1, NSMCE3, NSMCE4A, NT5E, NT5M, NTHL1, NUDT1, NUDT15, OGG1, ORC1, ORC2,
ORC3, ORC4, ORC5, ORC6, PARG, PARK7, PARP1, PARP2, PARP3, PARP4, PCLAF, PDS5A, PDS5B, PNKP, POLA1, POLA2, POLB, POLD1, POLD2, POLD3, POLE, POLE2, POLE3, POLG, POLH,
POLI, POLL, POLQ, PRIM1, PRIM2, PRKDC, PSME4, PTGES3, PTMS, PURA, PWWP3A, RAD17, RAD18, RAD21, RAD50, RAD51, RAD51AP1, RAD51B, RAD51C, RAD51D, RAD52, RAD9A, RAD9B, RAG1, RAN,
RBBP8, RBMS1, RECQL, RECQL4, RECQL5, REV1, REXO4, RFC2, RFC3, RFC4, RFC5, RMI1, RMI2, RNASEH2A, RPA1, RPA2, RPA3, RPA4, RPS3, RRM1, RRM2B, RTEL1, RUVBL1, RUVBL2, SAMHD1,
SET, SETMAR, SLX1A, SLX4, SMARCA5, SMARCAD1, SMARCAL1, SMARCB1, SMC1A, SP100, STON1, SUMO1, SUPV3L1, TCF7L2, TDG, TDP1, TENT4A, TERF1, TERF2, TERF2IP, TERT, TFPT, THAP9, TICRR, TIMELESS,
TOP1, TOP1MT, TOP2A, TOP2B, TOP3A, TOP3B, TOPBP1, TREX1, TREX2, TRIM28, TRRAP, TSN, TYMS, UBE2A, UBE2B, UBE2N, UBE2T, UBE2V2, UCHL5, UNG, UPF1, USP3, USP45, UVRAG, VCP,
WDHD1, WRN, XPA, XPC, XRCC2, XRCC3, XRCC5, XRCC6, YY1, ZBTB1, ZNF365, ZNF668, ZNF827, ZRANB3

Gene list: DNA metabolic process
Any cellular metabolic process involving deoxyribonucleic acid. This is one of the two main types of nucleic acid, consisting of a long, unbranched macromolecule formed from one, or more commonly, two, strands of linked deoxyribonucleotides. (Gene Ontology, GO_0006259)
Link: http://amigo.geneontology.org/amigo/term/GO_0006259
